Transcription factor: ZNF407 (zinc finger protein 407)
Species: Homo sapiens
Database: DoRothEA, low-confidence levels D and E
Confidence scale: A (highest, curated) to E (lowest, predicted from motifs or co-expression)

Confidence E, positive mode of regulation (435):
AAR2, ACO2, ADAR, ADD1, ALKBH8, ALMS1, AMBRA1, ANKFY1, ANKRD17, ANKRD27, ANKRD40, AP1M1, AP2B1, AP3B1, APC, AQR, ARFGEF2, ARHGAP35, ARID1A, ARID1B, ARMH3, ASB8, ASH1L, ASH2L, ASXL2,
ATL1, ATP6V1H, ATRN, ATXN10, ATXN1L, B9D1, BAZ1B, BCL9, BECN1, BICRAL, BIRC6, BLTP3A, BOD1L1, BPTF, BRD3, BRF2, BTBD9, BTD, C12orf43, C6orf89, CAMSAP1, CBX5, CC2D2A, CCNB3, CCT7,
CDC42BPB, CDC5L, CDK12, CDK5RAP2, CDKAL1, CDYL, CFAP97, CHD4, CHD8, CHM, CHMP3, CKAP5, CLASP1, CNOT1, COPG2, COPS7A, COQ7, COX20, CREBBP, CSDE1, CSNK1A1, CTCF, DAG1, DCAF1, DCLRE1B,
DCP1A, DCP1B, DCTN1, DDB1, DDX1, DDX50, DDX6, DENND1A, DET1, DHX35, DHX57, DHX8, DHX9, DIP2C, DIS3L, DIS3L2, DNAAF5, DNAJC11, DNAJC13, DOCK1, DOCK7, DPF2, DROSHA, DSTYK, DYNC1H1,
DYNC1I2, DYRK1A, EIF2AK2, EIF4G3, ELP3, ENOX2, EP300, EPC2, ERC1, ERCC6L2, ERLIN2, EXOC2, EXOC4, EXOC6, FAF1, FAM168B, FAM20B, FAN1, FARS2, FAT1, FAT4, FBXO38, FBXW11, FCF1, FTO,
FUBP3, FYCO1, GBF1, GEMIN5, GIGYF2, GLE1, GLYR1, GNL3L, GON4L, GPATCH8, GPKOW, HCFC1, HEATR6, HECTD1, HERC1, HERC2, HIF1AN, HLCS, HMG20A, HMGN4, HNRNPA0, HNRNPU, HSPA4, HUWE1, ICE1,
IGF2R, IGSF9B, IMPACT, INO80, INTS2, IP6K1, IPO11, IPO8, IPO9, ITFG1, ITFG2, KANK2, KANSL1, KAT5, KAT6B, KAT7, KBTBD4, KDM3B, KDM4A, KDM5A, KHDRBS1, KIAA0586, KIDINS220, KLHL12, KLHL27,
KMT2C, KPNA3, KPNA6, LAMP1, LANCL1, LANCL2, LARP1, LARP7, LARS2, LATS1, LIN52, LONP2, LRBA, LRPPRC, LSM14A, LYRM2, LZIC, MAGEE1, MAML1, MAN1A2, MARF1, MBD5, MBTPS2, MCM2, MCM3,
MCM3AP, MED1, MED29, MEGF8, METTL16, METTL8, MGA, MOB4, MR1, MSH3, MSN, MTOR, MTREX, MYCBP2, MYO9A, NACC2, NBAS, NBN, NCAPD2, NCOA2, NCOA6, NCSTN, NEK1, NF1, NFATC3,
NFKB1, NIPBL, NOP9, NOTCH2, NRDE2, NSD1, NUBP1, NUBPL, NUCKS1, NUDCD3, NUP133, NUP153, NUP155, NUP205, NUP214, NUP37, OGDH, OSBPL11, PARG, PARN, PARP1, PARVA, PAXIP1, PBRM1, PBX1,
PCDHGA4, PCDHGA9, PCDHGB5, PCNT, PCNX1, PDCD6IP, PDCL, PDCL3, PDHB, PHACTR4, PHAX, PHF20, PI4KA, PIAS1, PIK3C3, PIK3R4, PJA2, POFUT1, POLA1, POLR2B, POLR3B, PPP1R8, PRKDC, PRPF8, PRRC2B,
PSMC1, PSMD1, PSPC1, PTPN11, PTPN14, PUM1, QNG1, R3HCC1L, RAB3GAP1, RAB3GAP2, RAB5B, RAB7A, RABGAP1, RABL3, RAD50, RALGAPB, RAVER1, RECQL, RFC1, RHBDD1, RIMOC1, RNF123, RNF169, RNF20, RNF214,
RNF26, RNF38, RNF40, RNGTT, ROCK1, RPA1, RPRD1B, RPRD2, RPS6KC1, RPTOR, RRAGA, RTF1, RTF2, RTL6, SART3, SCAF8, SCFD2, SEC24C, SENP1, SETD2, SETX, SF3A1, SF3B3, SHPRH, SIN3A,
SLAIN2, SLC25A12, SLC4A1AP, SMAD1, SMARCA2, SMARCA5, SMARCE1, SMC1A, SMCR8, SMG6, SMU1, SNRNP200, SNX29, SON, SP2, SPG11, SRBD1, SRRD, STAG1, SUPT16H, TAF3, TAF6, TANGO6, TBC1D14, TBC1D5,
TCF20, TECPR2, TFCP2, TFDP2, TGFBRAP1, TGOLN2, THADA, THRAP3, TIRAP, TLK2, TLN1, TMCC1, TMEM131, TMEM185B, TMEM248, TNKS, TNPO1, TNPO3, TNRC18, TOP2B, TOR1AIP1, TPR, TRAPPC10, TRAPPC11, TRAPPC8,
TRIM44, TRMT61B, TRRAP, TSHZ1, TSLIG3B, TSTD2, TTF1, TTI2, TUBGCP5, UBE3C, UBQLN2, UBR1, UBR3, UPF2, USP19, USP34, USP5, UTP14C, UTP20, VCL, VEZF1, VIRMA, VPS11, VPS13B, VPS35L,
VPS50, VPS52, VRK1, VWA8, WARS2, WASHC5, WBP11, WBP4, WDR3, WDR35, WDR7, WDR82, WNK1, WWP2, XPC, XRCC5, XXYLT1, YLPM1, ZC3H13, ZCCHC4, ZDHHC4, ZFAND3, ZFAT, ZFP64, ZFYVE26,
ZFYVE9, ZKSCAN2, ZMIZ1, ZMYND11, ZNF142, ZNF699, ZRANB3, ZSWIM5, ZXDA, ZYG11B
